Organism: Homo sapiens
Source: Human Phenotype Ontology gene annotations

Genes with this phenotype in their diseases (1):
- PIK3CA (phosphatidylinositol-4,5-bisphosphate 3-kinase catalytic subunit alpha): CLOVES syndrome (ORPHA:140944, occasional)

Phenotype: Testicular lipomatosis
Multiple foci of adipocytes within the testicular interstitium, usually presenting as multiple bilateral ill-defined hyperechoic intratesticular lesions of different sizes but generally with maximum diameter of 4 mm.
Identifier: HP:0025476
Parent terms: is a Abnormal testis morphology; is a Multiple lipomas
